# Rbpjl (recombination signal binding protein for immunoglobulin kappa J region-like)

Organism: Mus musculus
Source: TFLink, small- and large-scale evidence

Targets (2787):
1700064H15Rik 1810024B03Rik 2310057M21Rik 3110001I22Rik 4930558K02Rik 4933406P04Rik 6330409D20Rik 6430550D23Rik A630076J17Rik A930003A15Rik AA474408 Aaas Aak1 Aar2 Aars1 Aasdh Abca1 Abca14 Abca4 Abca8b Abcb4 Abcb6 Abcb8 Abcb9 Abcc10
Abcc2 Abce1 Abcg4 Abhd13 Abhd18 Abhd4 Abhd8 Abi1 Abitram Ablim1 Ablim2 Abr Abt1 Acacb Acad11 Acad9 Acbd4 Acbd5 Acbd6 Aco2 Acot11 Acot8 Acox3 Acp2 Acp5
Acp6 Acsf3 Acsl1 Acsl6 Actb Actg2 Actr3 Actrt3 Adam17 Adamts10 Adamts17 Adamts4 Adamtsl2 Adap1 Adar Adat1 Adgra3 Adgrb3 Adgrf1 Adgrl1 Adgrv1 Adh5 Adhfe1 Adnp Adpgk
Afg1l Agap3 Agbl2 Agbl5 Agk Agtpbp1 Ahcyl1 Ahcyl2 Airim Ajm1 Ak1 Ak6 Akap13 Akirin1 Akr1c19 Akt2 Alcam Aldh4a1 Alg3 Alkal1 Alkbh3 Alox5 Als2cl Alyref Alyref2
Ambra1 Amer1 Ammecr1l Ampd2 Amt Amz2 Anapc10 Anapc2 Anapc5 Angptl1 Angptl2 Ank3 Ankra2 Ankrd13c Ankrd17 Ankrd22 Ankrd23 Ankrd24 Ankrd28 Ankrd37 Ankrd40 Ankrd55 Ano6 Ano9 Anp32a
Anpep Antkmt Anxa4 Aopep Ap1ar Ap1b1 Ap1g1 Ap1m1 Ap1m2 Ap2a2 Ap2b1 Ap2m1 Ap3b1 Ap3s1 Ap3s2 Ap4e1 Apba3 Apbb3 Aplp2 Apmap Apol7a Apon Apoo Appl2 Aptx
Aqp12 Aqp8 Arb2a Arf1 Arfgap3 Arfgef1 Arfip1 Arfrp1 Arhgap1 Arhgap18 Arhgap24 Arhgap26 Arhgap6 Arhgap8 Arhgdig Arhgef10l Arhgef18 Arhgef19 Arhgef2 Arhgef38 Arhgef7 Arid1a Arid3a Arid3b Arid4a
Arid5a Arih1 Arl1 Arl10 Arl13b Arl6ip4 Arl6ip5 Arpc4 Arpc5l Arsa Asb10 Asb13 Asb6 Asf1a Asf1b Ash2l Aspscr1 Asxl1 Asxl2 Asxl3 Atf1 Atf3 Atf4 Atf6 Atf7ip
Atg12 Atg16l1 Atg16l2 Atg2b Atg7 Atg9b Atl3 Atoh8 Atosa Atp13a1 Atp2b4 Atp5pf Atp6v0a1 Atp6v1d Atp6v1g1 Atpaf1 Atrip Atxn1l Atxn2 Atxn7 Atxn7l1 Atxn7l3 Aurkaip1 Aurkb AW554918
Azi2 Azin1 B230307C23Rik B4galnt2 B4galt7 B4gat1 B9d1 Banf1 Banp Bap1 BB014433 Bbc3 Bbs1 Bcar3 Bccip Bche Bckdha Bcl10 Bcl11b Bcl2l1 Bcl2l11 Bcl2l12 Bcl2l14 Bcl2l2 Bcl9
Bclaf1 Bcs1l Bdh1 Bdh2 Bdp1 Bend5 Bet1 Bet1l Bfar Bhlha15 Bhmt Bicd2 Birc2 Birc6 Bivm Bloc1s4 Bloc1s5 Bloc1s6 Bmf Bmp7 Bms1 Bnip2 Bod1l Bok Bola1
Boll Brap Brca1 Brca2 Brd10 Brk1 Brme1 Brms1 Btbd6 Btbd7 Btbd8 Btg1 Btg2 Btrc Bud13 Bud23 Bud31 Bysl Bzw1 C2cd4b Ca9 Caap1 Cab39l Cables1 Cabp1
Cacfd1 Cachd1 Cacna2d2 Cacnb2 Cacng2 Cactin Cacybp Calca Calm1 Calm2 Calm3 Camk2a Cap1 Capn10 Capn15 Capza1 Capzb Carmil1 Carmil3 Casp6 Castor2 Cavin1 Cbfa2t3 Cbll1 Cbr4
Cbx5 Cc2d1a Ccar2 Ccdc120 Ccdc126 Ccdc137 Ccdc146 Ccdc162 Ccdc17 Ccdc171 Ccdc191 Ccdc30 Ccdc43 Ccdc57 Ccdc8 Ccdc85c Ccdc86 Ccdc88b Ccdc97 Ccna2 Ccnc Ccnd3 Ccng2 Ccnk Ccnyl1
Ccz1 Cd151 Cd2ap Cd2bp2 Cd63 Cd82 Cdadc1 Cdc123 Cdc16 Cdc25b Cdc34 Cdc37l1 Cdc42ep3 Cdc50a Cdca5 Cdca8 Cdh3 Cdhr2 Cdipt Cdiptos Cdk11b Cdk18 Cdk2ap1 Cdk5rap1 Cdk5rap3
Cds2 Cdt1 Cdv3 Cebpz Cel Cela1 Cela2a Cela3a Cela3b Celf1 Celf3 Cenpe Cenpp Cenpu Cenpw Cenpx Cep104 Cep131 Cep72 Cep85 Cep85l Cept1 Cers4 Cfap20 Cfap210
Cfap298 Cfap77 Cfap97 Champ1 Chchd1 Chchd2 Chchd5 Chd3 Chd8 Chd9 Cherp Chmp2a Chmp3 Chmp4b Chmp4c Chmp7 Chordc1 Chp1 Chp2 Chrdl2 Chrna4 Cic Cirbp Cited1 Ckap5
Clasrp Clca3a1 Clcn3 Clcn7 Cldn12 Cldn18 Cldn3 Cldn4 Clec16a Clic4 Clip1 Clptm1l Clta Cmc1 Cmip Cmss1 Cnih4 Cnot1 Cnot10 Cnot12 Cnot7 Cnot8 Cnpy3 Cnpy4 Cnst
Cntnap2 Cntrl Coa5 Cog5 Cog8 Colgalt1 Commd1 Commd2 Commd3 Commd5 Comtd1 Cop1 Cope Cops2 Cops4 Cops7a Cops7b Cops8 Cops9 Coq3 Coq4 Coq8a Coq8b Coro1a Cox15
Cox18 Cox20 Cox5b Cox5b-ps Cox7a2l Cpa1 Cpa2 Cpap Cpb1 Cpeb2 Cpn1 Cpne7 Cpsf1 Cpsf3 Cpsf7 Cracr2b Crb3 Creb3 Creb3l4 Creld1 Crlf2 Crlf3 Crocc Crtc3 Cryzl1
Cryzl2 Csf1 Csmd3 Csrp1 Csrp2 Cst3 Cstf2 Cstf2t Ctbp1 Ctbp2 Ctdsp1 Ctdsp2 Ctrb1 Ctrc Ctrl Cttnbp2nl Ctu1 Cul4a Cux2 Cuzd1 Cwc25 Cwc27 Cwf19l1 Cx3cl1 Cxxc4
Cxxc5 Cyb561 Cyb561a3 Cyb561d2 Cyb5b Cyb5d2 Cyhr1 Cyp2j6 Cyp4f14 Cyp4f40 Cyth1 D630044L22Rik Dach1 Dach2 Dad1 Dag1 Dbi Dbr1 Dcaf1 Dcaf10 Dcaf13 Dcaf5 Dcaf8 Dcakd Dcbld1
Dclre1a Dcp1a Dcph1 Dcps Dcst1 Dctn6 Dctpp1 Ddit4 Ddn Ddost Ddx1 Ddx10 Ddx18 Ddx19b Ddx27 Ddx31 Ddx49 Ddx51 Ddx54 Ddx56 Deaf1 Decr2 Defb28 Degs2 Dennd11
Dennd1b Dennd2b Dennd2d Dennd4b Dennd6b Depdc1b Depp1 Deptor Dffb Dgkd Dguok Dhodh Dhps Dhrs1 Dhrs13 Dhx16 Dhx30 Dhx32 Dhx33 Dhx34 Dhx36 Dhx38 Dhx8 Diaph1 Dimt1
Dip2b Dis3 Disp1 Dlat Dlc1 Dlg3 Dll1 Dlst Dlx5 Dmac2 Dmap1 Dmbt1 Dmpk Dnaaf10 Dnaaf19 Dnaaf4 Dnai2 Dnai3 Dnajb4 Dnajc14 Dnajc2 Dnajc24 Dnajc30 Dnajc7 Dnali1
Dnase1l3 Dnlz Dnttip2 Dohh Donson Dpagt1 Dpcd Dpm1 Dpm2 Dpm3 Dpp3 Dpt Dpy19l4 Drc8 Drg2 Dsg2 Dsp Dst Dstyk Dtd1 Dtna Dtnb Dtwd1 Dtwd2 Dtx1
Dtx2 Dtymk Duox2 Duoxa2 Dus1l Dus2 Dus3l Dus4l Dusp13 Dusp26 Dym Dynlt1 Dzank1 E2f4 E2f7 Eaf1 Eapp Ecd Ece1 Ece2 Echdc1 Echdc3 Eci1 Eda2r Edaradd
Edc4 Edem3 Eef1a1 Eef1akmt3 Eef1akmt4 Eef1b2 Eef2k Eefsec Efcab7 Efemp2 Efr3b Eftud2 Egfr Egln2 Egr1 Eid2b Eif1ad Eif2b1 Eif2b4 Eif2d Eif2s1 Eif2s2 Eif2s3x Eif3b Eif3f
Eif3j1 Eif3k Eif4a2 Eif4e2 Eif4g1 Eif4g2 Eif5a2 Elavl2 Elf2 Elf3 Elk4 Elmo2 Elmod2 Eloa Eloc Elovl5 Elp1 Elp2 Emc3 Eme2 Emg1 Emid1 Enpp2 Enpp5 Epb41l2
Epb42 Epcam Ephb2 Ephb3 Ephb4 Epn1 Epn3 Ercc1 Ercc4 Ergic3 Erh Erlin2 Erln Ero1b Erp27 Erp44 Espn Esrrg Esyt2 Esyt3 Etl4 Etv4 Eva1b Evi5l Ewsr1
Exd2 Exo1 Exoc3 Exosc3 Exosc4 Exosc5 Exosc7 Exosc9 Ext1 Extl2 Ezh2 F2 F2rl1 F8 Fa2h Faap20 Fabp5 Fabp7 Fahd2a Fam110a Fam13a Fam149b Fam167a Fam168a Fam174c
Fam221a Fam227b Fam234b Fam32a Fam43a Fam50a Fam81a Fam8a1 Fam90a1b Fam98a Fancc Fancd2 Fanci Farsa Fat1 Fbl Fbp2 Fbxl12 Fbxl18 Fbxl19 Fbxl21 Fbxl3 Fbxl9 Fbxo16 Fbxo21
Fbxo22 Fbxo36 Fbxo38 Fbxo45 Fbxo46 Fbxw11 Fbxw2 Fbxw7 Fbxw8 Fbxw9 Fcho2 Fchsd1 Fchsd2 Fcsk Fdft1 Fdx2 Fdxacb1 Fem1b Fermt3 Ffar2 Fgf1 Fgf21 Fgfr1 Fhip1a Fibp
Filip1 Fis1 Fiz1 Fjx1 Fkbp1a Flrt2 Flt3l Fmo1 Fnbp4 Fndc11 Fnta Fntb Foxp2 Foxred1 Fpgt Fra10ac1 Frat1 Frmd4a Frmd4b Frmd5 Frs3 Fryl Fstl3 Fstl4 Fubp1
Fubp3 Fundc2 Fus Fut1 Fut2b Fxyd1 Fxyd3 Fyco1 Fyn Fyttd1 Fzd3 Fzd5 G430095P16Rik Gabarapl2 Gabpa Gabpb2 Gabrr2 Gadd45b Gal Gale Galk1 Galk2 Galr3 Gamt Gapdh
Gapdhs Gata4 Gata6 Gatb Gatc Gbf1 Gbp5 Gcat Gcc1 Gcc2 Gchfr Gck Gcnt1 Gcnt2 Gcsh Gdap2 Gemin7 Gen1 Gfer Gfm2 Gfpt1 Gfra1 Gfus Ggact Ggct
Ggnbp2 Ggt1 Ghr Gin1 Ginm1 Gins1 Gins2 Gins3 Gins4 Gipr Gjb1 Gjb2 Gjc2 Gk5 Glb1l Glb1l2 Gle1 Gli2 Glod4 Glt28d2 Glud1 Gm10778 Gm11175 Gm14180 Gm15557
Gm15737 Gm20390 Gm20449 Gm20458 Gm20517 Gm20521 Gm21974 Gm21983 Gm21985 Gm26920 Gm26938 Gm29394 Gm37240 Gm42791 Gm43720 Gm44503 Gm5148 Gm5627 Gm9776 Gm9978 Gmps Gna11 Gna14 Gnas Gne
Gng7 Gns Golga3 Golph3l Gosr2 Gp2 Gpaa1 Gpalpp1 Gpatch8 Gpbp1 Gpc2 Gpcpd1 Gpd2 Gphr Gpi1 Gpkow Gpld1 Gpr155 Gpr180 Gpr35 Gprasp3 Gpsm1 Gpsm2 Gpx4 Gramd1b
Gramd4 Grb2 Grb7 Grcc10 Greb1 Grhl3 Grk4 Grpel2 Grpr Gse1 Gskip Gsn Gspt1 Gsta3 Gstcd Gsto2 Gtf2a1 Gtf2h1 Gtf2h2 Gtf2h3 Gtf2h4 Gtf2h5 Gtf2ird2 Gtf3c3 Gtf3c4
Gtf3c5 Gtf3c6 Gtpbp3 Gtpbp4 Gtse1 Gucd1 Guf1 Guk1 Gusb Gzf1 H2ac20 H4c1 Hacd2 Hadha Hadhb Haus2 Haus4 Haus5 Haus6 Haus8 Hbegf Hcfc1 Hdac10 Hdac11 Hdac5
Hdac8 Hdgf Hdhd3 Hectd1 Hectd3 Hectd4 Helq Hemgn Hemk1 Hemk2 Herpud1 Hes1 Hes6 Hexim1 Heyl Hgf Hgfac Hibadh Hif3a Higd2a Hint3 Hip1r Hivep1 Hjurp Hkdc1
Hmga1 Hmgb1 Hmgn2 Hnf1b Hnf4a Hnrnpf Hnrnph1 Hnrnpl Hnrnpm Hnrnpul2 Homer1 Homer2 Hoxc5 Hpgd Hps5 Hrob Hsd17b14 Hsd17b4 Hsp90aa1 Hsp90ab1 Hspa4 Hspbp1 Hspd1 Hspe1 Htatsf1
Hus1 Hycc2 Hyou1 Hypk Ibtk Icmt Id1 Id2 Id3 Idh3b Idua Ier2 Iffo1 Ifi30 Ifi35 Ifrd1 Ift38 Ift52 Ift56 Ift88 Igbp1 Igf1 Igf2bp2 Igfals Igfbp5
Ighmbp2 Igsf11 Igsf23 Igsf3 Il10ra Il15ra Il17c Il20 Il22ra1 Il34 Il4ra Il6 Impa2 Impact Inafm2 Inava Ing3 Ing5 Inka2 Ino80b Inpp1 Inpp5a Inppl1 Insig1 Insrr
Insyn1 Ints1 Ints10 Ints12 Ints14 Ints5 Invs Ip6k2 Ipo11 Ippk Iqcg Iqck Iqgap2 Iqsec1 Irag2 Irak2 Irf2 Irf2bpl Isg20 Isg20l2 Isoc1 Isy1 Isyna1 Itga6 Itgal
Itgb1bp1 Itgb3bp Itgbl1 Itm2b Itpa Itpk1 Iyd Izumo1 Jade1 Jarid2 Jmjd6 Jtb Jun Jup Kank2 Kat6a Kat6b Kat8 Katnal1 Kbtbd4 Kbtbd6 Kbtbd7 Kcnd3 Kcnh2 Kcnk13
Kcnk16 Kcnmb2 Kcnq1 Kctd10 Kctd14 Kctd19 Kctd3 Kctd5 Kdg4 Kdm2b Kdm5a Khdc4 Kif12 Kif13b Kif18a Kif22 Kif2c Kifc2 Kifc5b Kirrel2 Kitl Klc1 Klf10 Klf13 Klf3
Klhdc2 Klhdc4 Klhdc8a Klhl12 Klhl20 Klhl38 Klhl7 Klk1 Klk1b4 Klk1b5 Kmt2b Knl1 Knop1 Kptn Kremen1 Krr1 Krtap1-3 Krtcap2 Ksr1 Kti12 Kxd1 Lamb3 Lamc3 Lamtor2 Large2
Larp4 Larp7 Las1l Lasp1 Lbh Lbhd1 Lcmt2 Lcn12 Lctl Ldah Ldb3 Lef1 Leng9 Lfng Lgals12 Lgals3 Lgalsl Lhx1 Lias Lig4 Limch1 Limk1 Limk2 Lims1 Lin28a
Llgl1 Llgl2 Lman2 Lmbr1 Lmcd1 Lmnb2 Lmo1 Lnx2 Lonp1 Lonp2 Lpin2 Lpin3 Lpl Lrch1 Lrig3 Lrp2bp Lrp4 Lrpprc Lrrc14 Lrrc24 Lrrc26 Lrrc27 Lrrc41 Lrrc45 Lrrc49
Lrrc56 Lrrc57 Lrrc61 Lrrc7 Lrrc74b Lrrc8d Lrriq3 Lrrtm2 Lrtm2 Lsg1 Lsm14b Lsm4 Lsm6 Lss Ltb4r2 Lurap1l Lyar Lyn Lypla2 Lzic Mad1l1 Madd Maf1 Mafb Maff
Mafk Mageh1 Magi2 Magoh Magohb Maip1 Malsu1 Man1b1 Man2c1 Map2k3 Map2k5 Map3k1 Map3k7 Map7 Mapda Mapk14 Mapk15 Mapk3 Mapk8 Mapkap1 Mapkapk2 Mapre3 Marchf5 Mars1 Mars2
Mat1a Mat2a Matr3 Mbd5 Mbip Mblac1 Mbtps2 Mcc Mcee Mcf2l Mcm3ap Mcph1 Mcts2 Mcub Mdn1 Mecr Med13 Med15 Med17 Med20 Med24 Med27 Med31 Med6 Med8
Med9 Megf11 Megf6 Meis2 Mepce Met Mettl1 Mettl15 Mettl23 Mettl25b Mettl26 Mettl4 Mettl6 Mettl9 Mfap1a Mfap1b Mfn1 Mfsd1 Mfsd6l Mgat1 Mgat4a Mgme1 Mgst1 Mgst3 Mia
Mical1 Mical2 Micall2 Micu2 Mideas Mif Mif4gd Miga2 Mindy1 Minpp1 Misp Misp3 Mitd1 Mknk1 Mknk2 Mkrn2 Mkrn3 Mkx Mlec Mlph Mlxipl Mlycd Mmgt1 Mmp19 Mnat1
Mnd1 Mob1a Mob3c Mocs2 Mocs3 Mon1a Mon1b Morf4l1 Morn1 Mphosph10 Mpi Mplkip Mpp2 Mpp3 Mpp7 Mprip Mpzl3 Mrc1 Mrc2 Mrgbp Mrln Mrm3 Mrpl1 Mrpl12 Mrpl13
Mrpl16 Mrpl20 Mrpl21 Mrpl28 Mrpl3 Mrpl30 Mrpl34 Mrpl35 Mrpl39 Mrpl4 Mrpl42 Mrpl44 Mrpl48 Mrpl51 Mrpl52 Mrpl53 Mrpl55 Mrpl58 Mrps17 Mrps18a Mrps18c Mrps21 Mrps25 Mrps27 Mrps28
Mrps31 Mrps34 Mrrf Msantd3 Mt1 Mtbp Mterf2 Mterf4 Mtg1 Mthfsd Mtif2 Mtmr10 Mtmr14 Mtmr7 Mtmr9 Mtnap1 Mtor Mtrf1l Mtss1 Mttp Muc2 Mul1 Mybbp1a Myc Myh14
Mynn Myo10 Myo18a Myo1b Myo1h Myocos Mysm1 N4bp2 Naa30 Naa35 Nabp1 Nabp2 Nap1l4 Napg Naprt Narf Nat10 Nat8f4 Naxd Naxe Nbea Nbeal2 Nbr1 Ncapd2 Ncbp2
Ncbp2as2 Nceh1 Nck1 Nckap1 Ncoa4 Ncoa6 Ncor2 Ndel1 Ndor1 Ndrg4 Ndufa10 Ndufa12 Ndufaf1 Ndufaf7 Ndufb10 Ndufb3 Ndufb5 Ndufb6 Ndufb7 Ndufc2 Ndufs1 Ndufs2 Ndufs3 Ndufs7 Ndufv1
Nedd4l Neil1 Nek1 Nek8 Nek9 Nelfa Nelfb Neu3 Nexn Nfat5 Nfatc2 Nfe2l2 Nfe2l3 Nfia Nfkbie Nfs1 Nfx1 Nfxl1 Nfyb Ngly1 Nhlrc2 Nhlrc3 Nif3l1 Nifk Ninj1
Nip7 Nipa2 Nipbl Nit1 Nkap Nkapd1 Nkiras1 Nkiras2 Nktr Nlgn2 Nln Nme1 Nme2 Nmnat1 Nnt Nob1 Noc3l Noc4l Noct Nol10 Nol12 Nol3 Nol4 Nol4l Nol6
Nol8 Nolc1 Nop10 Nop14 Nop16 Nop2 Nop53 Nop9 Nosip Notum Noxo1 Npff Nphs1 Nploc4 Nprl2 Nprl3 Nptn Nr0b2 Nr1h2 Nr1h3 Nr2f6 Nr4a3 Nrtn Nsa2 Nsf
Nsfl1c Nsg2 Nsl1 Nsmce2 Nsmce4a Nsun3 Nsun4 Nt5c3 Nt5dc1 Nt5e Ntan1 Ntn1 Ntrk2 Nuak2 Nubpl Nudt1 Nudt19 Nudt5 Nuf2 Nufip1 Nup133 Nup153 Nup155 Nup214 Nup54
Nup85 Nupr1 Nus1 Nutf2 Nvl Nxn Nxt2 Odad4 Odr4 Ogdh Ogt Olfml2b Opa1 Opn1sw Orc3 Orc4 Orc5 Ormdl3 Osbpl10 Oscp1 Osgin1 Otop3 Otud6b Otud7b Oxld1
Oxr1 P2rx6 P2ry14 P4htm Pabpc4 Pabpc4l Pacc1 Pacrg Pacrgl Pacs1 Pacsin2 Pafah2 Pah Pak1ip1 Palld Pam Pan3 Panx2 Paqr5 Pard6b Parm1 Parp11 Parp16 Parp2 Parp8
Patz1 Paxip1 Paxx Pcbd1 Pcdh1 Pcgf2 Pcid2 Pcif1 Pcm1 Pcmtd2 Pcnx4 Pcsk4 Pcsk5 Pdap1 Pdcd7 Pdcl3 Pde1c Pde4b Pde4d Pde5a Pdgfb Pdgfd Pdk2 Pdk3 Pdlim2
Pdss1 Pdzd7 Pepd Pepf Perp Pex12 Pex13 Pex3 Pex6 Pfas Pfdn2 Pfdn4 Pgap3 Pgbd1 Pgp Phb2 Phc3 Phf10 Phf5a Phf7 Phip Phospho2 Phrf1 Phykpl Pi4k2b
Pias1 Pias2 Pigc Pigg Pigl Pigo Pigq Pigt Pigu Pigyl Pih1d2 Pik3c2g Pik3c3 Pik3r2 Pik3r3 Pik3r4 Pin1rt1 Pinlyp Pinx1 Pip5k1b Pisd Pkd1l2 Pkdcc Pkig Pkp2
Pla1a Pla2g15 Pla2g6 Plaa Plcb4 Pld4 Plec Plekhb1 Plekhf2 Plekhg3 Plekhm2 Plekhm3 Plk2 Plpbp Plpp6 Plxnb1 Pmm2 Pnkd Pnliprp1 Pnliprp2 Pnma8b Pno1 Pnrc2 Poc1b Poglut1
Pold1 Pold3 Polg Polq Polr1b Polr1d Polr1f Polr2a Polr2i Polr2m Polr3b Polr3c Polr3f Polr3gl Pomgnt2 Pomp Pon2 Pop7 Pot1a Ppan Ppargc1a Ppdpf Ppid Ppig Ppil1
Ppil2 Ppil3 Ppil4 Ppip5k2 Ppm1h Ppm1j Ppp1r11 Ppp1r16a Ppp1r2 Ppp1r3c Ppp2r2b Ppp2r5d Ppp4c Ppp5c Pptc7 Ppy Pradc1 Prdm16 Prdx5 Prickle2 Prim1 Prkab1 Prkag1 Prkcb Prkcd
Prkce Prkn Prkrip1 Prmt3 Prmt5 Prmt7 Proser1 Prpf18 Prpf3 Prpf6 Prpsap1 Prr15l Prrg2 Prss1 Prss2 Prss23 Prss3 Prss36 Prss53 Prss8 Psen1 Psen2 Psenen Pskh1 Psma6
Psmb2 Psmc1 Psmc2 Psmd11 Psmd2 Psmd3 Psmd4 Psmf1 Psmg3 Psph Ptbp3 Ptcd2 Ptdss2 Ptov1 Ptp4a1 Ptp4a3 Ptpa Ptpn11 Ptpn12 Ptpn2 Ptpn21 Ptpn3 Ptpn6 Ptprf Ptprs
Pus10 Pxn Pygo2 Pyurf Qdpr Qng1 Qrfprl Qsox2 Qtrt2 R3hdm2 Rab11a Rab11fip1 Rab11fip3 Rab13 Rab18 Rab23 Rab25 Rab2b Rab30 Rab32 Rab33b Rab34 Rab35 Rab5a Rab5if
Rab6a Rabepk Rabgap1 Rabgap1l Rabggta Rad17 Rad51b Rad54l2 Raet1d Raet1e Ralb Ralgps2 Rap1gap Rap1gap2 Rap2a Rap2c Rapgef1 Rapsn Rars2 Rasal2 Rasef Rasgrp3 Rassf6 Rbbp5 Rbbp8nl
Rbck1 Rbfa Rbfox2 Rbm10 Rbm15 Rbm17 Rbm18 Rbm19 Rbm22 Rbm25 Rbm34 Rbm42 Rbm47 Rbm5 Rbmx2 Rbp2 Rbpj Rbpjl Rbpms Rcan1 Rcan3 Rccd1 Rcor2 Rdh14 Recql4
Recql5 Reg1 Reg3d Rer1 Rev1 Rexo4 Rfc3 Rflna Rft1 Rfx3 Rgs11 Rhbdd1 Rhd Rhobtb1 Rhobtb2 Rhof Rhoj Rhot2 Ric8a Riiad1 Ripor1 Ripor2 Rit1 Rita1 Rlf
Rmdn1 Rmdn3 Rmnd1 Rnase1 Rnf103 Rnf113a2 Rnf115 Rnf130 Rnf135 Rnf141 Rnf145 Rnf149 Rnf168 Rnf181 Rnf185 Rnf187 Rnf19a Rnf20 Rnf41 Rnf44 Rnh1 Rnpepl1 Romo1 Rorc Rpap1
Rpf2 Rph3al Rpl13a Rpl15 Rpl18 Rpl22l1 Rpl23 Rpl24 Rpl27a Rpl28 Rpl29 Rpl34 Rpl37 Rpl37a Rpl3l Rpl9 Rplp1 Rpp14 Rprd1b Rps11 Rps19 Rps19bp1 Rps2 Rps23 Rps23rg1
Rps26 Rps27 Rps29 Rps5 Rps6kc1 Rps7 Rpusd2 Rpusd4 Rrm1 Rrp1 Rrp15 Rrp7a Rsad1 Rsad2 Rsrc2 Rtca Rtel1 Rtf2 Rttn Rundc3a Rusc1 Rusf1 Ruvbl1 Rxrg Ryr2
Sacm1l Safb Safb2 Sap30bp Sar1b Sart1 Sbds Sbf1 Sbno1 Scaf1 Scarb1 Scarb2 Scel Scfd2 Scg3 Scgb1c1 Scmh1 Scnn1g Scp2 Scrib Scyl2 Sdc4 Sde2 Sdhaf2 Sdhaf3
Sdr16c6 Sdr9c7 Sdsl Sec11a Sec13 Sec14l1 Sec16b Sec22b Sec24a Sec24c Sec31a Sec61g Secisbp2 Seh1l Sel1l Selenbp1 Selenbp2 Selenoh Selenok Selenop Sema3f Sema4d Senp2 Senp3 Senp5
Septin11 Serac1 Serhl Serpind1 Serpini2 Sertad1 Sesn2 Setd3 Setdb2 Setx Sf1 Sf3a3 Sf3b6 Sfn Sfr1 Sfswap Sft2d2 Sftpb Sfxn3 Sgk1 Sgk2 Sgsh Sgsm2 Sgtb Sh2d3c
Sh3glb1 Sharpin Shb Shisa7 Shld1 Shmt2 Sidt2 Sil1 Sin3a Sipa1l3 Sir2l1 Sirt4 Six5 Skic8 Skp1 Slc10a6 Slc12a6 Slc13a2 Slc15a4 Slc16a5 Slc16a6 Slc1a5 Slc22a1 Slc22a7 Slc25a16
Slc25a32 Slc25a34 Slc25a51 Slc25a53 Slc26a11 Slc26a6 Slc26a8 Slc29a1 Slc30a4 Slc30a7 Slc30a9 Slc31a2 Slc33a1 Slc34a2 Slc35a1 Slc35a3 Slc35a4 Slc35b1 Slc35c1 Slc35e1 Slc35f1 Slc35f5 Slc35h1 Slc37a1 Slc38a3
Slc38a6 Slc39a10 Slc39a13 Slc39a14 Slc39a3 Slc39a6 Slc39a9 Slc40a1 Slc41a1 Slc44a1 Slc44a2 Slc44a3 Slc45a3 Slc4a1 Slc4a1ap Slc4a3 Slc50a1 Slc5a11 Slc6a9 Slc7a1 Slc7a11 Slc7a4 Slc7a5 Slc7a6os Slc9a4
Slco2a1 Slco4a1 Slf2 Smarcad1 Smarcc1 Smarcd2 Smc3 Smc6 Smco4 Smg1 Smg5 Smg7 Smim13 Smim7 Smoc1 Smpd4 Smu1 Snai1 Snai2 Snhg16 Snip1 Snrnp200 Snrnp27 Snrpb Snrpd3
Snrpg Sntb1 Snw1 Snx14 Snx17 Snx5 Soat1 Son Sos2 Sox4 Spaca6 Spaca7b Spag9 Spata20 Spata6l Spata7 Spdl1 Specc1l Sphk1 Sphk2 Spink10 Spint2 Spmip8 Spop Spout1
Spp1 Spred1 Spred2 Spry4 Sptbn1 Sptlc1 Spty2d1 Sra1 Srd5a3 Srebf1 Srek1ip1 Srp19 Srpra Srrt Srsf11 Srsf4 Srsf7 Ssbp1 Ssbp3 Ssbp4 Ssna1 Ssr2 Ssrp1 Sstr1 Sstr2
Ssu72 Ssx2ip St6galnac3 St7l Stag3 Stambpl1 Stard10 Stat3 Stbd1 Steap3 Stim2 Stip1 Stk16 Stk39 Stk40 Stmn1 Stn1 Stoml2 Ston2 Stox2 Stt3b Stx16 Stx18 Stx19 Stx1a
Stx4a Stx6 Stxbp2 Stxbp6 Styk1 Sucla2 Sugct Sulf2 Sult1c2 Sult2b1 Supt7l Surf6 Susd1 Svil Syne2 Synj2bp Synpo Sys1 Syvn1 Szt2 Taco1 Tada1 Tada3 Taf15 Taf1b
Taf6 Taf6l Taf9 Taldo1 Tars2 Tatdn3 Tbc1d10a Tbc1d13 Tbc1d19 Tbc1d22a Tbc1d7 Tbcd Tbl3 Tbp Tbpl1 Tbrg4 Tbx3 Tbx6 Tcea1 Tcea2 Tceal9 Tcim Tead2 Tecpr1 Tefm
Tenm4 Terb1 Tesk2 Tesmin Tex30 Tfam Tfap4 Tfb2m Tff2 Tfip11 Tfrc Tgfbr3 Tgfbr3l Tgs1 Tha1 Them4 Them7 Thg1l Thoc1 Thoc2 Thoc3 Thra Thumpd1 Tiam1 Tigar
Timm23 Timm44 Timm9 Timmdc1 Timp3 Tinag Tlcd1 Tlcd4 Tle1 Tle3 Tle5 Tle6 Tln1 Tm2d3 Tma16 Tmbim1 Tmcc1 Tmcc2 Tmcc3 Tmco1 Tmed2 Tmed6 Tmem101 Tmem135 Tmem138
Tmem143 Tmem147 Tmem167 Tmem179b Tmem183a Tmem184a Tmem186 Tmem191 Tmem201 Tmem203 Tmem208 Tmem216 Tmem219 Tmem222 Tmem229b Tmem237 Tmem238 Tmem242 Tmem260 Tmem39a Tmem41b Tmem50a Tmem54 Tmem63a Tmem68
Tmem69 Tmem70 Tmem80 Tmem9 Tmie Tmprss4 Tmtc1 Tmtc4 Tnfrsf21 Tnfsf13 Tnip1 Tnpo3 Tob2 Tomm22 Tomm6 Top3b Tor1aip1 Tor1aip2 Tor4a Tox4 Tpd52 Tpgs2 Tpm1 Tpp2 Tpr
Tprn Tpst2 Tpt1 Traf7 Traip Trap1 Trappc12 Trappc3 Trbj2-1 Trbj2-2 Trbj2-3 Trbj2-4 Trbj2-5 Trbj2-7 Trdmt1 Treh Triap1 Trib1 Trim11 Trim30a Trim46 Trim50 Trim56 Trim65 Trio
Trip11 Trip12 Trip4 Trmt10a Trmt10b Trmt10c Trmt11 Trmt112 Trmt13 Trmt5 Trmt61a Trmt9b Trnt1 Trp53i13 Trp53rka Trp53rkb Trpm7 Trpm8 Trpv2 Trrap Trub1 Trub2 Try10 Try5 Tsc22d1
Tsc22d4 Tsen15 Tsg101 Tsga10ip Tshr Tshz2 Tsku Tsnax Tspan1 Tspan12 Tsr1 Tssc4 Tssk6 Ttc17 Ttc23 Ttc39a Ttc39d Ttc4 Ttc9 Ttc9c Tti1 Ttll10 Ttpal Ttyh1 Tubgcp2
Tubgcp4 Tubgcp6 Tufm Tut1 Tut7 Twf1 Txn2 Txndc11 Txnl4b Tyms Tysnd1 Tyw1 Tyw2 Tyw5 U2af1l4 Uba5 Ubac1 Ubac2 Ubap2 Ubap2l Ubb Ube2d1 Ube2i Ube2j2 Ube2n
Ube2z Ube3b Ube3d Ube4a Ubl3 Ubl5 Ubl7 Ublcp1 Ubp1 Ubqln1 Ubqln4 Ubxn2b Uchl3 Ufm1 Uggt2 Ugt2b34 Unc50 Unc5c Unc79 Ung Unk Upk1a Upk3a Upp2 Uqcc2
Uqcc4 Uqcc5 Uqcc6 Uqcrc2 Uqcrh Urm1 Urod Uros Usf1 Usp12 Usp16 Usp20 Usp28 Usp30 Usp39 Usp40 Usp42 Usp46 Usp53 Usp6nl Usp8 Uspl1 Utp15 Utp23 Utp3
Utp6 Uvssa Uxt Vamp1 Vamp5 Vamp8 Vcf1 Vil1 Vkorc1 Vldlr Vmn1r42 Vmp1 Vpreb1a Vps13b Vps16 Vps18 Vps25 Vps26b Vps33a Vps37a Vps45 Vps4a Vps51 Vrk3 Vti1a
Vtn Vwa2 Vwa8 Wapl Wars1 Washc5 Wbp2 Wdfy1 Wdfy3 Wdpcp Wdr11 Wdr24 Wdr25 Wdr3 Wdr31 Wdr35 Wdr36 Wdr38 Wdr41 Wdr45b Wdr53 Wdr70 Wdr72 Wdr74 Wdr75
Wdr76 Wfikkn1 Wfikkn2 Wfs1 Wnt5b Wrap73 Wrnip1 Xkr4 Xpa Xpnpep1 Xrcc1 Xrcc2 Xrcc4 Xrcc5 Xtbd1 Xxylt1 Yars2 Yipf2 Yipf6 Yju2 Ypel5 Yrdc Ythdf1 Yy1 Yy2
Zbbx Zbed6 Zbtb1 Zbtb11 Zbtb14 Zbtb18 Zbtb25 Zbtb26 Zbtb37 Zbtb38 Zbtb45 Zbtb6 Zbtb7a Zbtb7b Zc3h14 Zc3h15 Zc3h18 Zc3h6 Zdhhc3 Zdhhc4 Zdhhc6 Zdhhc7 Zer1 Zfand2a Zfand3
Zfand5 Zfas1 Zfp1006 Zfp11 Zfp114 Zfp13 Zfp142 Zfp180 Zfp202 Zfp219 Zfp236 Zfp26 Zfp263 Zfp281 Zfp282 Zfp367 Zfp36l1 Zfp36l2 Zfp383 Zfp384 Zfp385a Zfp408 Zfp428 Zfp46 Zfp473
Zfp51 Zfp511 Zfp516 Zfp524 Zfp560 Zfp566 Zfp568 Zfp579 Zfp580 Zfp607b Zfp609 Zfp61 Zfp622 Zfp623 Zfp646 Zfp653 Zfp658 Zfp661 Zfp668 Zfp687 Zfp688 Zfp689 Zfp692 Zfp704 Zfp708
Zfp709 Zfp715 Zfp729a Zfp729b Zfp738 Zfp740 Zfp760 Zfp770 Zfp788 Zfp800 Zfp827 Zfp850 Zfp865 Zfp866 Zfp93 Zfp959 Zfpl1 Zfpm1 Zg16 Zgpat Zgrf1 Zhx1 Zkscan3 Zkscan4 Zmpste24
Zmynd10 Zmynd8 Znfx1 Zng1 Znrd2 Zpbp Zscan22 Zscan25 Zswim3 Zswim8 Zw10 Zzef1
